Gene list: Driver genes in CHOL
Species: Homo sapiens
Database: IntOGen compendium of mutational cancer drivers
Parent terms: is a Cancer driver genes, all tumour types

Drivers (63):
- ARID1A (AT-rich interaction domain 1A): loss of function, (9% of 80 samples, HARTWIG_WGS_CHOL_2023); (9% of 34 samples, PCAWG_WGS_BILIARY_ADENOCA); 1 more
- ERBB2 (erb-b2 receptor tyrosine kinase 2): activating, (4% of 239 samples, ICGC_WXS_CHOL_BTCA_JP_2019)
- FAT3 (FAT atypical cadherin 3): activating, (9% of 80 samples, HARTWIG_WGS_CHOL_2023); (4% of 239 samples, ICGC_WXS_CHOL_BTCA_JP_2019)
- RNF43 (ring finger protein 43): loss of function, (1% of 239 samples, ICGC_WXS_CHOL_BTCA_JP_2019)
- CTNNA2 (catenin alpha 2): activating, (6% of 34 samples, PCAWG_WGS_BILIARY_ADENOCA); (6% of 36 samples, TCGA_WXS_CHOL)
- PIK3CA (phosphatidylinositol-4,5-bisphosphate 3-kinase catalytic subunit alpha): activating, (6% of 80 samples, HARTWIG_WGS_CHOL_2023); (9% of 34 samples, PCAWG_WGS_BILIARY_ADENOCA); 2 more
- GPC5 (glypican 5): activating, (4% of 80 samples, HARTWIG_WGS_CHOL_2023)
- PBRM1 (polybromo 1): loss of function, (6% of 80 samples, HARTWIG_WGS_CHOL_2023); (19% of 36 samples, TCGA_WXS_CHOL); 1 more
- BRCA2 (BRCA2 DNA repair associated): loss of function, (2% of 239 samples, ICGC_WXS_CHOL_BTCA_JP_2019)
- ELF3 (E74 like ETS transcription factor 3): activating, (6% of 36 samples, TCGA_WXS_CHOL) | loss of function, (3% of 239 samples, ICGC_WXS_CHOL_BTCA_JP_2019)
- USP9X (ubiquitin specific peptidase 9 X-linked): loss of function, (6% of 36 samples, TCGA_WXS_CHOL)
- ASXL1 (ASXL transcriptional regulator 1): activating, (4% of 80 samples, HARTWIG_WGS_CHOL_2023)
- U2AF1 (U2 small nuclear RNA auxiliary factor 1): activating, (2% of 80 samples, HARTWIG_WGS_CHOL_2023)
- BAP1 (BRCA1 associated deubiquitinase 1): loss of function, (4% of 80 samples, HARTWIG_WGS_CHOL_2023); (17% of 36 samples, TCGA_WXS_CHOL); 1 more
- PRKD1 (protein kinase D1): loss of function, (6% of 34 samples, PCAWG_WGS_BILIARY_ADENOCA)
- ERBB3 (erb-b2 receptor tyrosine kinase 3): activating, (4% of 239 samples, ICGC_WXS_CHOL_BTCA_JP_2019)
- ZNF429 (zinc finger protein 429): loss of function, (2% of 239 samples, ICGC_WXS_CHOL_BTCA_JP_2019)
- KEAP1 (kelch like ECH associated protein 1): activating, (6% of 36 samples, TCGA_WXS_CHOL)
- PTEN (phosphatase and tensin homolog): activating, (9% of 34 samples, PCAWG_WGS_BILIARY_ADENOCA) | loss of function, (2% of 239 samples, ICGC_WXS_CHOL_BTCA_JP_2019)
- CDH11 (cadherin 11): activating, (9% of 34 samples, PCAWG_WGS_BILIARY_ADENOCA)
- GRIN2A (glutamate ionotropic receptor NMDA type subunit 2A): ambiguous mode, (6% of 80 samples, HARTWIG_WGS_CHOL_2023)
- PIK3R1 (phosphoinositide-3-kinase regulatory subunit 1): loss of function, (2% of 239 samples, ICGC_WXS_CHOL_BTCA_JP_2019)
- SF3B1 (splicing factor 3b subunit 1): activating, (8% of 80 samples, HARTWIG_WGS_CHOL_2023)
- ANK1 (ankyrin 1): activating, (9% of 34 samples, PCAWG_WGS_BILIARY_ADENOCA)
- RNF213 (ring finger protein 213): loss of function, (4% of 80 samples, HARTWIG_WGS_CHOL_2023)
- CLTC (clathrin heavy chain): activating, (4% of 80 samples, HARTWIG_WGS_CHOL_2023)
- KMT2C (lysine methyltransferase 2C): loss of function, (4% of 80 samples, HARTWIG_WGS_CHOL_2023); (12% of 34 samples, PCAWG_WGS_BILIARY_ADENOCA) | activating, (8% of 36 samples, TCGA_WXS_CHOL)
- IKZF3 (IKAROS family zinc finger 3): activating, (2% of 80 samples, HARTWIG_WGS_CHOL_2023)
- KRAS (KRas proto-oncogene, GTPase): activating, (25% of 80 samples, HARTWIG_WGS_CHOL_2023); (12% of 34 samples, PCAWG_WGS_BILIARY_ADENOCA); 2 more
- APC (APC regulator of Wnt signaling pathway): loss of function, (3% of 239 samples, ICGC_WXS_CHOL_BTCA_JP_2019)
- NCOR1 (nuclear receptor corepressor 1): loss of function, (1% of 239 samples, ICGC_WXS_CHOL_BTCA_JP_2019)
- N4BP2 (NEDD4 binding protein 2): loss of function, (6% of 36 samples, TCGA_WXS_CHOL)
- IDH1 (isocitrate dehydrogenase (NADP(+)) 1): activating, (12% of 80 samples, HARTWIG_WGS_CHOL_2023); (14% of 36 samples, TCGA_WXS_CHOL); 1 more
- CDKN2A (cyclin dependent kinase inhibitor 2A): loss of function, (14% of 80 samples, HARTWIG_WGS_CHOL_2023); (2% of 239 samples, ICGC_WXS_CHOL_BTCA_JP_2019) | activating, (6% of 36 samples, TCGA_WXS_CHOL)
- TSC2 (TSC complex subunit 2): activating, (1% of 239 samples, ICGC_WXS_CHOL_BTCA_JP_2019)
- EP300 (EP300 lysine acetyltransferase): activating, (2% of 239 samples, ICGC_WXS_CHOL_BTCA_JP_2019)
- BRAF (B-Raf proto-oncogene, serine/threonine kinase): activating, (6% of 80 samples, HARTWIG_WGS_CHOL_2023); (2% of 239 samples, ICGC_WXS_CHOL_BTCA_JP_2019)
- FGFR2 (fibroblast growth factor receptor 2): activating, (4% of 80 samples, HARTWIG_WGS_CHOL_2023); (9% of 34 samples, PCAWG_WGS_BILIARY_ADENOCA); 1 more
- NOTCH1 (notch receptor 1): activating, (6% of 34 samples, PCAWG_WGS_BILIARY_ADENOCA)
- FBXW7 (F-box and WD repeat domain containing 7): activating, (2% of 239 samples, ICGC_WXS_CHOL_BTCA_JP_2019)
- LRP1B (LDL receptor related protein 1B): activating, (6% of 80 samples, HARTWIG_WGS_CHOL_2023)
- BCOR (BCL6 corepressor): activating, (6% of 36 samples, TCGA_WXS_CHOL) | loss of function, (1% of 239 samples, ICGC_WXS_CHOL_BTCA_JP_2019)
- IDH2 (isocitrate dehydrogenase (NADP(+)) 2): activating, (6% of 36 samples, TCGA_WXS_CHOL); (1% of 239 samples, ICGC_WXS_CHOL_BTCA_JP_2019)
- EPHA2 (EPH receptor A2): loss of function, (6% of 80 samples, HARTWIG_WGS_CHOL_2023); (11% of 36 samples, TCGA_WXS_CHOL); 1 more
- ARID2 (AT-rich interaction domain 2): loss of function, (6% of 239 samples, ICGC_WXS_CHOL_BTCA_JP_2019)
- MAP2K4 (mitogen-activated protein kinase kinase 4): loss of function, (1% of 239 samples, ICGC_WXS_CHOL_BTCA_JP_2019)
- TP53 (tumor protein p53): loss of function, (30% of 80 samples, HARTWIG_WGS_CHOL_2023); (22% of 239 samples, ICGC_WXS_CHOL_BTCA_JP_2019) | activating, (26% of 34 samples, PCAWG_WGS_BILIARY_ADENOCA); (11% of 36 samples, TCGA_WXS_CHOL)
- ARAF (A-Raf proto-oncogene, serine/threonine kinase): activating, (6% of 36 samples, TCGA_WXS_CHOL)
- ATM (ATM serine/threonine kinase): activating, (5% of 80 samples, HARTWIG_WGS_CHOL_2023) | loss of function, (4% of 239 samples, ICGC_WXS_CHOL_BTCA_JP_2019)
- ERBB4 (erb-b2 receptor tyrosine kinase 4): loss of function, (4% of 80 samples, HARTWIG_WGS_CHOL_2023)
- SMARCA4 (SWI/SNF related BAF chromatin remodeling complex subunit ATPase 4): activating, (4% of 80 samples, HARTWIG_WGS_CHOL_2023)
- PTCH1 (patched 1): activating, (6% of 36 samples, TCGA_WXS_CHOL)
- BIRC6 (baculoviral IAP repeat containing 6): activating, (6% of 36 samples, TCGA_WXS_CHOL)
- MYH11 (myosin heavy chain 11): activating, (6% of 34 samples, PCAWG_WGS_BILIARY_ADENOCA)
- AR (androgen receptor): activating, (2% of 239 samples, ICGC_WXS_CHOL_BTCA_JP_2019)
- NF1 (neurofibromin 1): loss of function, (6% of 80 samples, HARTWIG_WGS_CHOL_2023)
- SMAD4 (SMAD family member 4): activating, (6% of 80 samples, HARTWIG_WGS_CHOL_2023); (7% of 239 samples, ICGC_WXS_CHOL_BTCA_JP_2019) | loss of function, (15% of 34 samples, PCAWG_WGS_BILIARY_ADENOCA)
- KMT2D (lysine methyltransferase 2D): loss of function, (4% of 80 samples, HARTWIG_WGS_CHOL_2023) | activating, (6% of 34 samples, PCAWG_WGS_BILIARY_ADENOCA)
- TRRAP (transformation/transcription domain associated protein): activating, (9% of 34 samples, PCAWG_WGS_BILIARY_ADENOCA)
- FBLN2 (fibulin 2): loss of function, (2% of 239 samples, ICGC_WXS_CHOL_BTCA_JP_2019)
- RBM10 (RNA binding motif protein 10): loss of function, (3% of 239 samples, ICGC_WXS_CHOL_BTCA_JP_2019)
- STK11 (serine/threonine kinase 11): loss of function, (3% of 239 samples, ICGC_WXS_CHOL_BTCA_JP_2019)
- NRAS (NRAS proto-oncogene, GTPase): activating, (3% of 239 samples, ICGC_WXS_CHOL_BTCA_JP_2019)
